# deNEDDylase activity

Organism: Dictyostelium discoideum
Source: Gene Ontology annotations
Aspect: molecular function
Evidence codes: IBA biological aspect of ancestor; IEA electronic annotation

An isopeptidase activity that cleaves NEDD8 from a target protein to which it is conjugated.

Genes annotated directly (2):
- CSN5 (COP9 signalosome complex subunit 5): enables, IBA
- senp8 (sentrin-specific protease 8): enables, IEA

Identifier: GO:0019784
Synonyms: NEDD8-specific protease activity
Parent terms: is a ubiquitin-like protein peptidase activity
